microRNA set: mitochondrial transmembrane transport (GO:1990542)
Species: Homo sapiens
Database: miEAA, GO Annotations indirect mature

microRNAs (103):
- hsa-miR-1245a
- hsa-miR-128-3p
- hsa-miR-1292-3p
- hsa-miR-130b-3p
- hsa-miR-132-3p
- hsa-miR-1321
- hsa-miR-133a-3p
- hsa-miR-137-3p
- hsa-miR-139-3p
- hsa-miR-144-3p
- hsa-miR-15a-5p
- hsa-miR-181c-3p
- hsa-miR-1827
- hsa-miR-186-3p
- hsa-miR-1910-3p
- hsa-miR-193b-3p
- hsa-miR-216a-3p
- hsa-miR-2467-3p
- hsa-miR-27a-3p
- hsa-miR-27b-3p
- hsa-miR-3150b-3p
- hsa-miR-342-5p
- hsa-miR-34b-3p
- hsa-miR-3606-5p
- hsa-miR-3612
- hsa-miR-3614-5p
- hsa-miR-362-5p
- hsa-miR-3672
- hsa-miR-3681-3p
- hsa-miR-3692-3p
- hsa-miR-377-5p
- hsa-miR-3929
- hsa-miR-3941
- hsa-miR-4251
- hsa-miR-4252
- hsa-miR-4257
- hsa-miR-4267
- hsa-miR-4328
- hsa-miR-4478
- hsa-miR-4510
- hsa-miR-4524a-3p
- hsa-miR-4524b-3p
- hsa-miR-4537
- hsa-miR-455-3p
- hsa-miR-4649-3p
- hsa-miR-466
- hsa-miR-4668-5p
- hsa-miR-4672
- hsa-miR-4695-5p
- hsa-miR-4722-5p
- hsa-miR-4731-3p
- hsa-miR-4739
- hsa-miR-4756-5p
- hsa-miR-4768-3p
- hsa-miR-4784
- hsa-miR-4801
- hsa-miR-484
- hsa-miR-485-5p
- hsa-miR-496
- hsa-miR-500b-5p
- hsa-miR-501-5p
- hsa-miR-513a-5p
- hsa-miR-539-5p
- hsa-miR-548at-5p
- hsa-miR-5690
- hsa-miR-605-5p
- hsa-miR-6086
- hsa-miR-6127
- hsa-miR-6129
- hsa-miR-6130
- hsa-miR-6133
- hsa-miR-627-3p
- hsa-miR-6499-3p
- hsa-miR-650
- hsa-miR-6500-3p
- hsa-miR-6504-3p
- hsa-miR-6505-5p
- hsa-miR-6511a-5p
- hsa-miR-6512-3p
- hsa-miR-6516-5p
- hsa-miR-665
- hsa-miR-6720-5p
- hsa-miR-6746-5p
- hsa-miR-6758-5p
- hsa-miR-6771-5p
- hsa-miR-6794-3p
- hsa-miR-6807-5p
- hsa-miR-6808-5p
- hsa-miR-6840-3p
- hsa-miR-6856-5p
- hsa-miR-6864-3p
- hsa-miR-6873-5p
- hsa-miR-6884-5p
- hsa-miR-6893-5p
- hsa-miR-7106-5p
- hsa-miR-7160-5p
- hsa-miR-765
- hsa-miR-767-5p
- hsa-miR-8062
- hsa-miR-8079
- hsa-miR-921
- hsa-miR-93-5p
- hsa-miR-940
